microRNA set: Smooth Muscle Cell Senescence
Species: Homo sapiens
Database: miEAA, TAM Function precursor

microRNAs (2):
hsa-mir-143 hsa-mir-145
